ZNF879 (zinc finger protein 879)
Homo sapiens, ChEA3 tissue library, pancreas

Content: genes co-expressed with the factor in samples of this tissue

Co-expressed genes (300):
GTF2E1, ZNF17, RARS1, ZNF416, GIN1, UTP18, MAP3K7, ZUP1, OBI1, UBA3, CCDC121, ZNF45, METTL4, ZFP69B, ZNF14, ZNF235, MBLAC2, TRIM23, WDCP, MRPL35, INTS2, ZNF569, TSN, C3orf38, TMLHE,
NARS2, RNF14, QRSL1, GTF2H1, ZNF180, BLOC1S5, ABRAXAS2, OSGEPL1, ZNF625-ZNF20, SPAST, AASDHPPT, TFAM, DCUN1D1, ARMC8, TTC1, NCBP2, C10orf88, AL022067.1, ZNF30, POLR1F, ZNF613, APTX, TRUB1, TXNRD3, SHQ1,
DCUN1D4, RAP2A, ARL14EP, ARMC1, SIRAL1, POT1, PLRG1, ZNF449, BBS7, ZBED8, ZNF845, GTF2A1, G3BP1, LARP4, TAF1B, RRN3, SAR1A, GABPA, ALKBH8, NFYB, TCEA1, RBM18, DCAF17, ZNF143, NOL11,
DYNC1LI1, COPS3, ASF1A, ZNF322, ZSCAN32, MIOS, ATG5, ZNF852, C9orf43, ZNF184, RPS6KC1, ZKSCAN4, KATNA1, FXR1, THAP9, CSNK1A1, ZC3HC1, OAT, BBS10, SRSF3, RP11-113D6.10, RBM45, TTC4, DCK, ORC3,
FPGT, VBP1, HELQ, MTERF3, BIRC2, PMS1, TTC27, ZNF443, MINDY3, TXNDC9, ZNF547, CCT8, XRCC5, ATPSCKMT, DNAJA2, MIS12, NUP35, EIF3E, ILF2, CDC40, PARG, DNAJC8, EIF4E2, ZNF181, ZNF627,
ARL6, ZNF304, TRMT61B, COMMD2, NAA35, ZNF222, ZNF146, ZNF177, NEDD1, ZNF559-ZNF177, TARS1, PRPSAP2, CCT2, TIMM21, PGBD1, NSUN3, MFAP1, PRPF4, TCP1, BTBD10, SET, HNRNPC, RPAP3, CHCHD4, POLR2D,
RLIG1, SSB, FIG4, PEX3, PWP1, NUP133, INTS7, NIF3L1, SMIM13, HARS2, TBCE, ZSCAN26, VTA1, MLH1, MRPS9, RAN, ASNSD1, FGFR1OP2, FAM169A, UHMK1, EXOC2, MRPS35, RIOK1, CYCS, AIRIM,
ZNF75D, CPSF3, RNGTT, TRIM37, CUL5, METAP2, RPA2, ZNF239, KLHL12, PRMT9, CEP19, TRIT1, CCT6A, NIFK, SNX2, CHORDC1, TRMT6, NAA50, PCTP, PSMD1, KBTBD8, RNF2, ZCCHC4, ZNF420, FYTTD1,
SCML2, MRPS31P4, IMPA1, PSMD10, BOD1, DRG1, FASTKD3, AAGAB, SMIM15, TIMMDC1, SMU1, TGDS, HPS5, DNAJA1, RPRD1A, PCMT1, PPP1R8, ZNF670, RP11-27I1.4, UTP6, TRMT10C, CCDC134, ZCCHC10, UCHL5, ZBED8L,
FH, CDV3, SLC35G1, ZNF607, MAD2L1BP, HSDL1, RNF34, EIF2S1, DDX20, PDHX, RPL7, XRCC6, ARL13B, CCDC89, SFXN1, ATF1, BNIP1, GFM1, OXNAD1, SRSF1, HSPA4, RP11-453E17.3, BRMS1L, CRNKL1, ZFP62,
TMX1, CCT5, SIKE1, ZNF155, MRPL19, POC5, ACAT2, DDX1, HUS1, ATG4C, CDC23, PDCL3, UTP15, GTF2H2C_2, ZNF2, DDX50, ANAPC4, ZBTB9, USP1, SRP9, NUDT21, MB21D2, MFN1, SIRT1, RTN4IP1,
SNX6, SRP54, ZNF227, EIF4A3, IFT52, COIL, MDH1, ACTL6A, DCAF13, RP11-173M1.5, TMEM167A, NHEJ1, AMD1, ZNF182, ZNF354A, ZFX, FASTKD2, ABCE1, HACL1, CBX1, ZNF260, DCLRE1A, CCDC43, PPIL1, CSTF2T
